Intimal sarcoma
Homo sapiens, DisGeNET, all sources

UMLS: C1708550
Class: Neoplastic Process

Score below 0.1, mostly text-mined (7):
- MDM2 (MDM2 proto-oncogene)
- PDGFRA (platelet derived growth factor receptor alpha)
- CDK4 (cyclin dependent kinase 4)
- EGFR (epidermal growth factor receptor)
- PDGFRB (platelet derived growth factor receptor beta)
- SIK1 (salt inducible kinase 1)
- SIK1B
